# Rev-mediated nuclear export of HIV RNA

Organism: Homo sapiens
Source: Harmonizome dataset Reactome Pathways 2014
Set type: pathway

Genes (32):
- SEH1L (SEH1 like nucleoporin)
- NUP35 (nucleoporin 35)
- NUP153 (nucleoporin 153)
- NUP43 (nucleoporin 43)
- NUP133 (nucleoporin 133)
- NUP50 (nucleoporin 50)
- NUP98 (nucleoporin 98 and 96 precursor)
- NUP85 (nucleoporin 85)
- NUP107 (nucleoporin 107)
- NUP37 (nucleoporin 37)
- POM121 (POM121 transmembrane nucleoporin)
- NUP205 (nucleoporin 205)
- NUP214 (nucleoporin 214)
- NUP58 (nucleoporin 58)
- TPR (translocated promoter region, nuclear basket protein)
- RCC1 (regulator of chromosome condensation 1)
- NUP54 (nucleoporin 54)
- NUP210 (nucleoporin 210)
- NUP155 (nucleoporin 155)
- NUP160 (nucleoporin 160)
- NUP42 (nucleoporin 42)
- XPO1 (exportin 1)
- RANBP1 (RAN binding protein 1)
- NUP62 (nucleoporin 62)
- NUP93 (nucleoporin 93)
- NUP88 (nucleoporin 88)
- NUP188 (nucleoporin 188)
- AAAS (aladin WD repeat nucleoporin)
- RAE1 (ribonucleic acid export 1)
- RAN (RAN, member RAS oncogene family)
- RANBP2 (RAN binding protein 2)
- RANGAP1 (Ran GTPase activating protein 1)

Link: http://www.reactome.org/PathwayBrowser/#/R-HSA-165054
